# positive regulation of secondary heart field cardioblast proliferation (GO:0072513)

Organism: Mus musculus
Source: miEAA, GO Annotations indirect mature

microRNAs (12):
mmu-miR-182-5p mmu-miR-1894-5p mmu-miR-326-3p mmu-miR-329-3p mmu-miR-330-5p mmu-miR-3473c mmu-miR-34b-3p mmu-miR-362-3p mmu-miR-3971 mmu-miR-466f-3p mmu-miR-466i-3p mmu-miR-760-5p
